Organism: Homo sapiens
Source: TFLink, small-scale evidence

Targets (1):
- ZNF202 (zinc finger protein 202): inferred by curator [TRRUST]; PMID 12444922, 29087512

Transcription factor: SCAND1 (SCAN domain containing 1)
